periventricular stratum of RtC
Mus musculus, Enrichr library Allen Brain Atlas

Set type: genes expressed above or below the brain average in a brain structure
Resource: http://www.brain-map.org/

Up-regulated or higher (301):
Aatf, Abhd8, Acadsb, Acap1, Acsl5, Adgrg1, Adra2b, Afp, Agbl2, Agrn, Aida, Aldh4a1, Mak, Amigo2, Angpt1, Ankrd2, Ankrd23, Ankrd34c, Hap1, Apoa5, Arhgap27, Arvcf, Asb4, Asl, Atad5,
Ate1, Atg4a, Atoh1, Atp11b, Atp13a5, Atxn1, Avp, AW554918, Axin2, Bahcc1, Baiap3, Bank1, Bex4, C14ORF39, C16ORF52, C17ORF80, C17ORF98, C1ORF95, C20ORF194, C9ORF142, Cacna1g, Cacng4, Calb1, Calb2, Calcr,
Cartpt, Cbln4, Ccdc136, Ccdc180, Ccdc78, Cd200, Cdh2, Cdh24, Cep55, Cert1, Cgref1, Cib2, Clcn5, Cldn5, Clec1b, Clec4g, Clmn, Cnga4, Cnn2, Cntnap3, Col15a1, Col22a1, Coro2a, Cr1l, Csn2,
Cspp1, Ctdp1, Ctxn2, Cyld, CYP2J2, Ddhd1, Ddr1, Ddx55, Dkk2, Dlk1, Dnai3, Dnajb9, Dpysl5, Dync2h1, Ece2, Eef1d, Efcab9, Epha1, Epm2aip1, Ern1, Erp29, Esr2, Exoc3, F2r, Fads2,
Fah, Fap, Fbxo10, Fcgr2b, Fem1c, Fezf1, Fgfr3, Fhl1, Fign, Fmo2, Frat1, Frmpd2, Fxyd6, Gabrg1, Gabrg3, Gabrq, Gal, Galns, Galnt5, Gap43, Gbx1, Gbx2, Get1, Gja1, Gnai2,
Gnl3l, Got1l1, Gpc1, Gpld1, Gpr101, Gpr153, Gpr50, Gps1, Gpx3, Grid2ip, Grik1, Grtp1, Gsx1, Ngb, Hc, Hcrt, Hoxa3, Hspa5, Huwe1, Hyou1, Id4, Il27ra, Ints8, Ipo9, Itih3,
Kcnc2, Kcnip4, Kcnk16, Krt8, L1cam, Lbx1, Lfng, Lilrb4a, Lrfn5, Lrrc15, Lrrc36, Lrrc46, Lrtm2, Ly6h, Ly96, Magel2, Maob, Mapk15, Marchf7, Mark4, Mdc1, Mesd, Mgat5b, Mlst8, Mmp20,
Morf4l1, Mrgpre, Muc15, Napepld, Necab1, Nenf, Nlrc4, Npb, Ntng1, Oit3, Oprk1, Oprm1, Or5ar1, Otp, Oxr1, Oxt, Pam, Pappa2, Pcbp4, Pcdh17, Pdgfra, Pdzk1, Pgrmc1, Pgrmc2, Pigv,
Pitpnm1, Plekhg1, Plxdc2, Pmch, Pou5f2, Ppp2r5d, Prelid1, Prkcd, Prkch, Prmt2, Psme1, Ptger1, Pusl1, Qpctl, Rab3c, Rabif, Rai14, Ramp3, Rbm6, Rcn1, Rcn2, Rdh14, Rest, Rgma, Rorb,
Rpl10, Rpn1, Rreb1, Rs1, Sema4g, Sema6c, Sfxn1, Sh3bgrl, Sh3kbp1, Shc1, Siglecl1, Slc13a5, Slc25a13, Slc29a1, Slc30a10, Slc33a2, Slc37a1, Slc45a2, Slc5a9, Slc6a11, Slitrk6, Smad5, Snx29, Snx6, Sox2,
Spag16, Spcs2, Spef2, Spint2, Sptlc3, Srp72, Stard6, TAS2R41, Tcf7l2, Terf2, Th, Timp1, Timp3, Tkt, Tll2, Tm4sf20, Tm7sf3, Tm9sf1, Tmem176a, Tmem183a, Tmem41a, Tmem47, Tmpo, Tmx1, Tnnt1,
Tnrc6a, Tox, Tox3, Tpd52l1, Tpo, Tra2b, Tril, Tro, Tshz2, Tspan33, Ttc12, Ttll8, Ucn3, Usp22, Vapb, Wdr6, Wsb1, Zcchc12, Zcchc18, Zdbf2, Zfp423, Zfp521, Zfp57, Zfp639, Zmym3,
ZNF519

Down-regulated or lower (300):
Acsm4, Actrt2, Adad1, Ahsg, Alg1, Ankle1, Ankrd29, Apoa4, Apobec2, Arhgap15, Arhgef19, Arl6ip6, Asb11, Asgr1, ATP5J2-PTCD1, B3gnt3, B3gnt4, Bcdin3d, Bfsp1, C12ORF42, C16ORF72, C16ORF78, C16ORF86, C17ORF97, C1ORF50,
C2ORF69, C2ORF76, C3ORF62, C6ORF163, C6ORF211, C8b, C8ORF58, C8ORF59, C9ORF50, Carns1, Cby2, Ccdc121, Ccdc14, Ccdc182, Ccdc93, Ccna1, Cd22, Cd226, Cd40lg, Cdc45, Cdx4, Cela2a, Cfap70, Chdh, Chit1,
Ciapin1, Cimip2b, Cldn16, Clec12b, Clec5a, Clip1, Cln8, Cnksr1, Cntf, Commd2, Cpn2, Crygd, Csrnp1, Cyp27b1, CYP2C8, DAZ2, Dcp2, Ddx19a, Ddx20, Def6, Depdc1a, Dhdh, Dio3, Dna2, Dnai1,
Dnajb14, Dtx3l, Duoxa2, Ecm1, Emilin3, Evi2a, F13b, F9, Fanca, Fbxw5, Filip1l, Fitm2, Foxred2, Galnt4, Gcnt3, Gins3, Gna13, Gorab, Gp9, Gphb5, Gpr150, Gpr157, Gpr18, Gpr6, Gprc6a,
Gtf2e2, Guca2a, Hao1, Hapln1, Harbi1, Herpud2, Hes2, Hlcs, Hltf, Hmgcl, Hnf1b, Hoxd1, Hspb1, Hyal2, Hycc2, Ifi204, Ighmbp2, Ikzf5, Il11ra1, Il33, Ints6l, Ipp, Bri3, Jakmip2, Jpt2,
Katnip, Kcnab3, Kcnc3, Kctd18, Kif17, Kif9, Klb, Klhl6, Krt1, Krt71, Krt76, Lactb, Lama5, Las1l, Ldhc, Lefty1, Lipn, LOC100129520, Lrrn4, Lrrc39, Lrrc56, Lsg1, Ly6g5c, Mab21l3, Magea10,
Mageb18, Mamdc2, Marchf10, Mblac2, Mcc, Mfsd8, Mlxip, Mlxipl, Mmp2, Mmp8, Mre11a, Mro, Mrpl24, Msl1, Mtpap, Mybl2, Myoc, Mzt1, Napsa, Nek3, Neto2, Nlrp6, Nmrk2, Nol8, Nppc,
Nr6a1, Nrn1l, Oaz3, Ocstamp, Olfm4, Omd, Or1l8, Or2c1, Or6b1, Osr1, Oxnad1, P2ry1, Pabpc1l, Parp16, Pdcd11, Pdzd8, Pfn3, Pgap3, Pgap6, Phlda2, Pigc, Pigo, Pla2g4b, Plekho1, Plscr5,
Pnpt1, Pofut1, Rbp7, Pram1, Pros1, Psd4, Psenen, Pskh1, Psmd10, Ptafr, Ptpre, Pus10, Pxmp4, Rab2b, Rab8a, Rabep2, Ramac, Rasl11b, Rbm41, Rbpj, REN, Ripk1, Rpf1, Rpusd1, Rsad2,
Rxfp4, S100a14, Sap30bp, Saxo4, Scfd2, Sec14l4, Septin6, Spic, Sertad3, SLC22A25, Slc25a21, Slc28a2, Slc30a8, Slc37a4, Slc7a14, Slc7a2, Snrpb2, Snx17, Spata3, Spry3, Stab2, Sv2c, Sytl1, Taar2, Taf5l,
Tas1r2, TAS2R13, Tbc1d22a, Tbp, Tbx19, Tcaf2, Tfap2a, Tfdp2, Tgif2, Thap12, Thoc2, Tmem101, Tmem135, Tmem139, Tmem140, Tmem60, Tnfsf12, Tnni3k, Tomm40, Tpbg, Traf3, Triap1, Trim33, Trim38, Ttc21a,
Ttc23, Tuft1, Tusc1, Txnl4a, Ubap1, Ube2b, Ube2l6, Uqcrq, Urb1, Ush2a, Vnn1, Vps13c, Vwa3b, Washc4, Wdr73, Xpot, Zar1, Zbtb11, Zbtb43, Zbtb48, Zc3hav1l, Zfand1, Zfp217, Zfp422, Zkscan3
